microRNA set: positive regulation of myoblast differentiation
Species: Homo sapiens
Database: miEAA, miRPathDB GO Biological process mature

microRNAs (1):
- hsa-miR-128-3p
